vacuole fusion
Mus musculus, Gene Ontology annotations

Merging of two or more vacuoles, or of vacuoles and vesicles within a cell to form a single larger vacuole.

Identifier: GO:0097576
Parent terms: is a vacuole organization; is a organelle fusion
Child terms with annotated genes: vacuole fusion, non-autophagic (3); vesicle fusion with vacuole (11)
Aspect: biological process
Evidence codes: IBA biological aspect of ancestor

Genes annotated directly (1):
- Vps39 (VPS39 HOPS complex subunit): involved in, IBA

Further genes annotated to more specific terms (14):
- Chmp1a (charged multivesicular body protein 1A)
- Chmp1b (charged multivesicular body protein 1B)
- Chmp1b2 (charged multivesicular body protein 1B2)
- Chmp2a (charged multivesicular body protein 2A)
- Chmp2b (charged multivesicular body protein 2B)
- Chmp3 (charged multivesicular body protein 3)
- Chmp4b (charged multivesicular body protein 4B)
- Chmp4c (charged multivesicular body protein 4C)
- Chmp5 (charged multivesicular body protein 5)
- Chmp6 (charged multivesicular body protein 6)
- Chmp7 (charged multivesicular body protein 7)
- Hid1 (HID1 domain containing)
- Vps16 (VSP16 CORVET/HOPS core subunit)
- Ykt6 (YKT6 v-SNARE homolog (S. cerevisiae))
